Set: Chondrodysplasia
Species: Homo sapiens
Database: Enrichr library Rare Diseases GeneRIF Gene Lists
Set type: genes associated with a disease
Resource: https://www.ncbi.nlm.nih.gov/gene/about-generif

Genes (67):
- AGPS (alkylglycerone phosphate synthase)
- ARSL (arylsulfatase L)
- BMPR1B (bone morphogenetic protein receptor type 1B)
- BPNT2 (3'(2'), 5'-bisphosphate nucleotidase 2)
- CANT1 (calcium activated nucleotidase 1)
- CHST3 (carbohydrate sulfotransferase 3)
- COL10A1 (collagen type X alpha 1 chain)
- COL11A1 (collagen type XI alpha 1 chain)
- COL11A2 (collagen type XI alpha 2 chain)
- COL2A1 (collagen type II alpha 1 chain)
- COL9A1 (collagen type IX alpha 1 chain)
- COL9A2 (collagen type IX alpha 2 chain)
- COL9A3 (collagen type IX alpha 3 chain)
- COMP (cartilage oligomeric matrix protein)
- CRELD2 (CRELD disulfide isomerase 2)
- CUL4A (cullin 4A)
- DDB1 (damage specific DNA binding protein 1)
- DYNC2H1 (dynein cytoplasmic 2 heavy chain 1)
- DYNC2I1 (dynein 2 intermediate chain 1)
- DYNC2I2 (dynein 2 intermediate chain 2)
- EBP (EBP cholestenol delta-isomerase)
- EBPL (EBP like)
- EVC (EvC ciliary complex subunit 1)
- EVC2 (EvC ciliary complex subunit 2)
- FAR1 (fatty acyl-CoA reductase 1)
- FGFR3 (fibroblast growth factor receptor 3)
- GDF5 (growth differentiation factor 5)
- GNPAT (glyceronephosphate O-acyltransferase)
- GPX4 (glutathione peroxidase 4)
- HDAC6 (histone deacetylase 6)
- HHAT (hedgehog acyltransferase)
- HSD17B7 (hydroxysteroid 17-beta dehydrogenase 7)
- HSPG2 (heparan sulfate proteoglycan 2)
- IDH1 (isocitrate dehydrogenase (NADP(+)) 1)
- IFT122 (intraflagellar transport 122)
- IFT140 (intraflagellar transport 140)
- IFT52 (intraflagellar transport 52)
- IFT80 (intraflagellar transport 80)
- INPPL1 (inositol polyphosphate phosphatase like 1)
- MANF (mesencephalic astrocyte derived neurotrophic factor)
- MATN3 (matrilin 3)
- MGP (matrix Gla protein)
- MIR433 (microRNA 433)
- MMP13 (matrix metallopeptidase 13)
- NSDHL (NAD(P) dependent 3-beta-hydroxysteroid dehydrogenase NSDHL)
- PEX1 (peroxisomal biogenesis factor 1)
- PEX10 (peroxisomal biogenesis factor 10)
- PEX5 (peroxisomal biogenesis factor 5)
- PEX7 (peroxisomal biogenesis factor 7)
- PLCG1 (phospholipase C gamma 1)
- PRKX (protein kinase cAMP-dependent X-linked catalytic subunit)
- PTH1R (parathyroid hormone 1 receptor)
- PTHLH (parathyroid hormone like hormone)
- RAB33B (RAB33B, member RAS oncogene family)
- RBX1 (ring-box 1)
- RMRP (RNA component of mitochondrial RNA processing endoribonuclease)
- SBDS (SBDS ribosome maturation factor)
- SLC26A2 (solute carrier family 26 member 2)
- SLCO5A1 (solute carrier organic anion transporter family member 5A1)
- SMO (smoothened, frizzled class receptor)
- SOX9 (SRY-box transcription factor 9)
- STAT1 (signal transducer and activator of transcription 1)
- SULF1 (sulfatase 1)
- SUMF1 (sulfatase modifying factor 1)
- TRPV4 (transient receptor potential cation channel subfamily V member 4)
- VKORC1 (vitamin K epoxide reductase complex subunit 1)
- WDR35 (WD repeat domain 35)
